Organism: Homo sapiens
Source: Harmonizome dataset Pathway Commons Protein-Protein Interactions
Set type: interacting protein
Association: protein-protein associations from low-throughput or high-throughput protein-protein interaction data
Measurement: association by data aggregation

Genes (1):
- OBP2A (odorant binding protein 2A)

Gene list: OR1G1
olfactory receptor, family 1, subfamily G, member 1. Olfactory receptors interact with odorant molecules in the nose, to initiate a neuronal response that triggers the perception of a smell. The olfactory receptor proteins are members of a large family of G-protein-coupled receptors (GPCR) arising from single coding-exon genes. Olfactory receptors share a 7-transmembrane domain structure with many neurotransmitter and hormone receptors and are responsible for the recognition and G protein-mediated transduction of odorant signals. The olfactory receptor gene family is the largest in the genome. The nomenclature assigned to the olfactory receptor genes and proteins for this organism is independent of other organisms. [provided by RefSeq, Jul 2008] (NCBI Entrez Gene Database, 8390)
Link: http://www.ncbi.nlm.nih.gov/gene/8390
